negative regulation of gluconeogenesis
Schizosaccharomyces pombe, Gene Ontology annotations

Any process that stops, prevents, or reduces the frequency, rate or extent of gluconeogenesis.

Identifier: GO:0045721
Synonyms: down regulation of gluconeogenesis; down-regulation of gluconeogenesis; downregulation of gluconeogenesis
Parent terms: is a regulation of gluconeogenesis; is a negative regulation of biosynthetic process; is a negative regulation of carbohydrate metabolic process; is a negative regulation of small molecule metabolic process
Regulates: negatively regulates gluconeogenesis
Aspect: biological process
Evidence codes: IC inferred by curator; IEA electronic annotation; IMP mutant phenotype; ISO sequence orthology

Genes annotated directly (5):
- fpb26 (fructose-2,6-bisphosphate 2-phosphatase): involved in, IC
- gid1 (GID complex subunit, Ran GTPase binding protein Gid1): involved in, IC; IEA
- gid8 (ubiquitin ligase complex subunit protein): involved in, ISO; IEA
- gid9 (ubiquitin ligase complex subunit): involved in, ISO; IEA
- pka1 (cAMP-dependent protein kinase catalytic subunit Pka1): involved in, IMP PMID:11739717

Genes annotated directly: involved in, ISO (4):
gid2, gid5, gid7, ubc8
